GO term: cation binding
Species: Candidozyma auris
Database: Gene Ontology annotations
Description: Binding to a cation, a charged atom or group of atoms with a net positive charge.
Identifier: GO:0043169
Parent terms: is a ion binding
Child terms with annotated genes: AMP binding (6); thiamine binding (1); thiamine pyrophosphate binding (10); metal ion binding (694); proton binding (1)
Aspect: molecular function
Further genes annotated only to more specific terms: 704
Evidence codes: IEA electronic annotation

Genes annotated directly: enables, IEA (8):
- B9J08_000108
- B9J08_001580
- B9J08_001697
- B9J08_002986
- B9J08_003504
- CJI97_001351
- CJI97_003057
- CJI97_003275
